Proteins Involved in Arterial Hypertension
Homo sapiens, Enrichr library Elsevier Pathway Collection

Set type: genes taking part in a curated pathway
Resource: http://www.transgene.ru/disease-pathways/

Genes (255):
CUL3, PRL, CYP17A1, PLCD1, AGTR2, TRPM4, ADM, EGF, CRH, HMGCR, NOS2, TRPC5, FLT1, IL6, ELN, SLC9A3, GHRL, PTK2, SHH, MMP9, INS, C3, ATP2B4, HSD11B1, NOS1,
HTR1A, ROCK1, SERPINA6, AGTRAP, EGFR, NPR3, KCNMB1, PRKCB, GNAQ, DRD5, CXCR4, HSPA1A, HTR2B, CALCA, SLC12A2, KLKB1, NPPB, SELE, CADPS, BDKRB2, ADRB2, TAGLN, ADRA1A, AQP2, ANGPT1,
IGF1, CD36, SERPINE1, GSR, NEDD4, MMP1, PRKG1, KCNMA1, KLK1, AKT1, NPR1, CYP3A5, CYP1B1, WNK4, IL2, POMC, KCNN4, APOE, GRK6, PPARG, GH1, PTGER1, KDR, CYP11B1, GCG,
GPER1, ATP5PF, CLCN3, PDE3A, HTR2A, COMT, SOD3, APLN, MMP12, ADORA2A, SLC4A5, TGFA, STK39, NMU, KNG1, RNLS, AGT, SERPINF1, MC4R, IL10, VEGFA, CYP2C9, ALB, MYC, ATP1A1,
AVPR2, ADRB1, SLC26A4, HTR3A, PTK2B, VDAC2, CLCNKB, LEPR, HIF1A, RHOA, NPY, FAAH, NPPC, EDN3, LGALS1, ATR, SLCO1B1, FN1, ECE1, NR3C1, CAT, TNNI3, RAMP3, CREB1, MC3R,
SLC6A4, BGN, OXT, RYR2, PLA2G6, HCRT, BDNF, CAV1, SCNN1G, DRD3, SRC, ADRA2B, AVPR1A, REN, PDE4B, SOD2, TRPC4, VWF, LRRK2, RETN, MAPK14, MAPK8, PTGS2, ESRRA, MMP3,
LPL, SLC8A1, NOS3, CNR1, CTRB1, ITPR1, TRHR, CCL2, CYP2C19, ADIPOQ, ALDH2, EDNRA, TRPC6, SOD1, VDR, ADM2, SIRT1, GJA1, BID, PDE5A, SERPINA4, HSD3B2, AGER, KCNJ5, IGFBP1,
GNAI2, ALOX15, NGF, CCR2, NPY2R, HSD11B2, NOX1, CYP2J2, AGTR1, HSPB1, EDN1, MTOR, SLC2A4, HGF, LEP, PPARA, NFATC3, VIP, M_REN2, PRKCD, MTHFR, JAK2, CMA1, PTGIS, SMAD3,
GRK4, PARP1, STAT3, ESR2, PTGER2, ANPEP, VCAM1, GRK2, TRPM7, SGK1, CRCP, PLA2G2A, MAPK1, ACE2, TRPV1, UCN, SLC12A1, CXCL8, ATP2B1, FKBP1B, CYP4A11, TNF, VEGFC, DRD2, BMP4,
NPPA, GPX1, WNK1, DRD1, TRPC3, SLC6A2, ESR1, MAPK3, BCL2, SLC4A4, NR3C2, PTH, RAC1, ACE, SLC22A8, ARG2, AHR, HTR2C, TIMP3, CYP11B2, SHC1, ATP6AP2, SCNN1B, EDNRB, HSPD1,
IL1B, XDH, TRPV4, SERPINC1, AVP
